Organism: Homo sapiens
Source: miEAA, miRBase Seed family mature

microRNAs (1):
hsa-miR-5590-5p

microRNA set: UGCCAUA
